# erythromycin

Organism: Homo sapiens
Source: DSigDB
Evidence: ChEMBL activity

Targets (5):
- CYP1A2 (cytochrome P450 family 1 subfamily A member 2)
- CYP2C19 (cytochrome P450 family 2 subfamily C member 19)
- CYP2C9 (cytochrome P450 family 2 subfamily C member 9)
- CYP2D6 (cytochrome P450 family 2 subfamily D member 6 (gene/pseudogene))
- F2RL1 (F2R like trypsin receptor 1)
